Organism: Homo sapiens
Source: Harmonizome dataset CTD Gene-Disease Associations
Set type: disease
Association: gene-disease associations by manual literature curation
Measurement: association by literature curation

Genes (35):
FLG, CD14, IL4R, IFNG, NFKB1, TNF, CCL2, CXCL8, BCL2, IL1B, ACHE, MAPK1, CYP1A1, S100A9, FAS, IL4, JUN, CSF2, IL6, BDNF, TGIF1, PLAUR, CASP3, GSK3B, IFNB1,
ALDH2, AKT2, CD86, DKK1, NR3C1, FOS, CYP2E1, BHLHE40, CASP8, IL5

Set: Eczema
A skin disease characterized by itchy, erythematous, vesicular, weeping and crusting patches of skin. (Human Disease Ontology, DOID_2723)
Link: http://ctdbase.org/detail.go?type=disease&acc=MESH:D004485
